Gene set: methylosome
Species: Homo sapiens
Database: Harmonizome dataset COMPARTMENTS Curated Protein Localization Evidence Scores
Description: A large (20 S) protein complex that possesses protein arginine methyltransferase activity and modifies specific arginines to dimethylarginines in the arginine- and glycine-rich domains of several spliceosomal Sm proteins, thereby targeting these proteins to the survival of motor neurons (SMN) complex for assembly into small nuclear ribonucleoprotein (snRNP) core particles. Proteins found in the methylosome include the methyltransferase JBP1 (PRMT5), pICln (CLNS1A), MEP50 (WDR77), and unmethylated forms of SM proteins that have RG domains. (Gene Ontology, GO_0034709)
Set type: cellular component
Association: protein-cellular component associations by integrating evidence from manual literature curation
Measurement: association by literature curation

Genes (11):
SNRPD3, SNRPG, SNRPF, SNRPB, SNRPN, CLNS1A, PRMT5, WDR77, SNRPD1, SNRPD2, SNRPE
